GO term: folic acid transport
Species: Homo sapiens
Database: Gene Ontology annotations
Description: The directed movement of folic acid (pteroylglutamic acid) into, out of or within a cell, or between cells, by means of some agent such as a transporter or pore. Folic acid is widely distributed as a member of the vitamin B complex and is essential for the synthesis of purine and pyrimidines.
Identifier: GO:0015884
Synonyms: folate transport; vitamin B9 transport; vitamin M transport
Parent terms: is a dicarboxylic acid transport; is a vitamin transport; is a modified amino acid transport
Child terms with annotated genes: folate transmembrane transport (4)
Aspect: biological process
Evidence codes: IBA biological aspect of ancestor; IDA direct assay; IEA electronic annotation; IMP mutant phenotype; ISS sequence or structural similarity; TAS traceable author statement

Genes annotated directly (7):
- FOLR3 (folate receptor gamma): involved in, TAS PMID:8110752; IBA
- FOLR1 (folate receptor alpha): involved in, IMP PMID:8033114; TAS PMID:9545095; IBA
- SLC25A32 (solute carrier family 25 member 32): involved in, IEA
- SLC46A1 (solute carrier family 46 member 1): involved in, IDA PMID:17129779; IDA PMID:17475902; IDA PMID:19762432; IMP PMID:31494288
- SLC19A2 (solute carrier family 19 member 2): involved in, IEA
- FOLR2 (folate receptor beta): involved in, TAS PMID:2605182; IDA PMID:4066659; IBA
- SLC19A1 (solute carrier family 19 member 1): involved in, IMP (has target start location external side of plasma membrane; has target end location cytoplasmic side of plasma membrane; has input methotrexate; occurs in brain microvascular endothelial cell; part of transport across blood-brain barrier) PMID:28885847; TAS PMID:7826387; IEA; ISS

Shown not to apply (1):
- PDPN (podoplanin): involved in, ISS

Further genes annotated to more specific terms (2):
- LRP2 (LDL receptor related protein 2)
- ABCC5 (ATP binding cassette subfamily C member 5)
